Organism: Homo sapiens
Source: TFLink, small- and large-scale evidence (part 2 of 4)

Targets, continued:
EFCAB8, EFEMP2, EFHB, EFHC1, EFHC2, EFHD1, EFHD2, EFL1, EFNA1, EFNA3, EFNA4, EFNA5, EFNB1, EFNB2, EFR3A, EFR3B, EFTUD2, EGF, EGFLAM, EGFR, EGLN2, EGLN3, EGR1, EGR2, EGR3,
EGR4, EHBP1, EHBP1L1, EHD1, EHD2, EHD4, EHF, EHHADH, EHMT1, EHMT2, EI24, EID1, EID2, EID2B, EID3, EIF1, EIF1AD, EIF1AX, EIF1B, EIF2A, EIF2AK1, EIF2AK2, EIF2AK3, EIF2AK4, EIF2B1,
EIF2B2, EIF2B3, EIF2B4, EIF2B5, EIF2D, EIF2S1, EIF2S2, EIF2S3, EIF3A, EIF3B, EIF3D, EIF3E, EIF3F, EIF3G, EIF3H, EIF3J, EIF3K, EIF3L, EIF3M, EIF4A1, EIF4A2, EIF4A3, EIF4B, EIF4E, EIF4E2,
EIF4E3, EIF4EBP1, EIF4EBP2, EIF4EBP3, EIF4ENIF1, EIF4G1, EIF4G2, EIF4G3, EIF4H, EIF5, EIF5A, EIF5A2, EIF5B, EIF6, EIPR1, ELAC1, ELAC2, ELANE, ELAPOR1, ELAPOR2, ELAVL1, ELAVL2, ELAVL3, ELF1, ELF2,
ELF3, ELF4, ELF5, ELFN2, ELK1, ELK3, ELK4, ELL, ELL2, ELL3, ELMO2, ELMO3, ELMOD2, ELN, ELOA, ELOB, ELOC, ELOF1, ELOVL1, ELOVL2, ELOVL3, ELOVL5, ELOVL6, ELOVL7, ELP1,
ELP2, ELP3, ELP4, ELP6, ELSPBP1, EMC1, EMC10, EMC2, EMC3, EMC4, EMC6, EMC7, EMC8, EMC9, EMD, EME1, EME2, EMG1, EMID1, EMILIN2, EML1, EML2, EML3, EML4, EML5,
EML6, EMP1, EMP2, EMP3, EMSY, EMX1, EMX2, EN1, EN2, ENAH, ENC1, ENDOD1, ENDOG, ENDOV, ENG, ENGASE, ENHO, ENKUR, ENO1, ENO2, ENO3, ENO4, ENOPH1, ENOSF1, ENOX1,
ENOX2, ENPP1, ENPP2, ENPP3, ENPP4, ENPP5, ENSA, ENTPD1, ENTPD2, ENTPD4, ENTPD5, ENTPD6, ENTPD7, ENTPD8, ENTR1, ENTREP2, ENTREP3, ENY2, EOGT, EOLA1, EOLA2, EP300, EP400, EP400P1, EPB41,
EPB41L2, EPB41L3, EPB41L4A, EPB41L4B, EPB41L5, EPC1, EPC2, EPCAM, EPDR1, EPG5, EPGN, EPHA1, EPHA10, EPHA2, EPHA4, EPHA5, EPHA6, EPHA7, EPHB2, EPHB3, EPHB4, EPHB6, EPHX1, EPHX3, EPHX4,
EPM2A, EPM2AIP1, EPN1, EPN2, EPN3, EPOP, EPOR, EPPIN, EPPK1, EPRS1, EPS15, EPS8, EPS8L1, EPS8L2, EPS8L3, EQTN, ERAL1, ERAP1, ERAP2, ERBB2, ERBB3, ERBB4, ERBIN, ERC1, ERC2,
ERCC1, ERCC3, ERCC4, ERCC5, ERCC6, ERCC6L, ERCC6L2, ERCC8, EREG, ERF, ERFE, ERFL, ERG, ERG28, ERGIC1, ERGIC2, ERGIC3, ERH, ERI2, ERI3, ERICH3, ERICH6, ERICH6B, ERLEC1, ERLIN1,
ERLIN2, ERLN, ERMAP, ERMARD, ERMN, ERMP1, ERO1A, ERO1B, ERP27, ERP29, ERP44, ERRFI1, ERV3-1, ERVK3-1, ERVMER34-1, ERVW-1, ESAM, ESCO1, ESCO2, ESD, ESF1, ESPL1, ESPN, ESR1, ESR2,
ESRP1, ESRP2, ESRRA, ESS2, ESX1, ESYT1, ESYT2, ESYT3, ETAA1, ETF1, ETFA, ETFB, ETFBKMT, ETFDH, ETFRF1, ETHE1, ETNK1, ETNK2, ETNPPL, ETS1, ETS2, ETV1, ETV2, ETV3, ETV4,
ETV5, ETV6, ETV7, EVA1A, EVA1C, EVC2, EVI2A, EVI2B, EVI5, EVI5L, EVL, EVPL, EVX1, EWSR1, EXD1, EXD2, EXD3, EXO1, EXO5, EXOC1, EXOC2, EXOC3, EXOC3L1, EXOC4, EXOC5,
EXOC6, EXOC6B, EXOC7, EXOC8, EXOSC1, EXOSC10, EXOSC2, EXOSC3, EXOSC4, EXOSC5, EXOSC6, EXOSC7, EXOSC8, EXOSC9, EXPH5, EXT1, EXT2, EXTL2, EXTL3, EYA1, EYA3, EYS, EZH1, EZH2, EZR,
F10, F11R, F13A1, F2, F2R, F2RL1, F2RL2, F2RL3, F3, F7, F8, FA2H, FAABTP, FAAH, FAAH2, FAAP100, FAAP20, FAAP24, FABP1, FABP2, FABP5, FABP6, FABP7, FADD, FADS1,
FADS2, FADS3, FAF1, FAF2, FAH, FAHD1, FAHD2A, FAHD2B, FAIM, FAM107B, FAM110A, FAM110B, FAM110C, FAM111A, FAM114A1, FAM114A2, FAM117A, FAM117B, FAM120A, FAM120B, FAM124A, FAM124B, FAM131A, FAM131C, FAM133B,
FAM135A, FAM13A, FAM13C, FAM149A, FAM149B1, FAM151B, FAM156A, FAM161A, FAM161B, FAM162A, FAM167A, FAM168A, FAM168B, FAM169A, FAM171A1, FAM171A2, FAM171B, FAM174B, FAM174C, FAM177A1, FAM177B, FAM184A, FAM185A, FAM186A, FAM187A,
FAM193A, FAM193B, FAM199X, FAM204A, FAM20A, FAM20B, FAM20C, FAM216A, FAM216B, FAM217B, FAM218A, FAM219A, FAM219B, FAM220A, FAM221A, FAM221B, FAM222A, FAM222B, FAM227A, FAM227B, FAM228B, FAM229B, FAM234A, FAM234B, FAM240A,
FAM241A, FAM241B, FAM24B, FAM32A, FAM3A, FAM3B, FAM3C, FAM43A, FAM43B, FAM47E, FAM50A, FAM53A, FAM53B, FAM53C, FAM76A, FAM76B, FAM78A, FAM78B, FAM81A, FAM86C1P, FAM89A, FAM89B, FAM8A1, FAM91A1, FAM9B,
FAM9C, FAN1, FANCA, FANCB, FANCC, FANCD2, FANCE, FANCG, FANCI, FANCL, FANCM, FANK1, FAP, FAR1, FAR2, FARP1, FARP2, FARS2, FAS, FASLG, FASN, FASTK, FASTKD1, FASTKD2, FASTKD3,
FASTKD4, FASTKD5, FAT1, FAT2, FAT4, FAU, FAXC, FAXDC2, FBF1, FBH1, FBL, FBLIM1, FBLN1, FBP1, FBRS, FBXL12, FBXL13, FBXL14, FBXL16, FBXL17, FBXL18, FBXL19, FBXL2, FBXL20, FBXL3,
FBXL5, FBXL8, FBXL9P, FBXO10, FBXO11, FBXO15, FBXO16, FBXO17, FBXO21, FBXO22, FBXO24, FBXO25, FBXO27, FBXO28, FBXO3, FBXO30, FBXO31, FBXO32, FBXO33, FBXO34, FBXO36, FBXO38, FBXO4, FBXO41, FBXO42,
FBXO44, FBXO45, FBXO46, FBXO48, FBXO5, FBXO6, FBXO7, FBXO8, FBXO9, FBXW11, FBXW2, FBXW4, FBXW5, FBXW7, FBXW8, FBXW9, FCER1A, FCER2, FCF1, FCGR2A, FCGRT, FCHO1, FCHO2, FCHSD2, FCMR,
FCN1, FCN2, FCRL4, FCRL5, FCRL6, FCRLB, FCSK, FDFT1, FDPS, FDX1, FDX2, FDXACB1, FDXR, FECH, FEM1A, FEM1B, FEM1C, FEN1, FER1L6, FERD3L, FERMT1, FERMT2, FERMT3, FERRY3, FES,
FEZ1, FEZ2, FFAR4, FGA, FGD1, FGD2, FGD4, FGD5, FGD6, FGF1, FGF10, FGF11, FGF17, FGF18, FGF19, FGF2, FGF20, FGF21, FGF22, FGF7, FGF8, FGF9, FGFBP3, FGFR1, FGFR1OP2,
FGFR2, FGFR3, FGFRL1, FGGY, FGL1, FGL2, FGR, FH, FHAD1, FHDC1, FHIP1A, FHIP1B, FHIP2A, FHIT, FHL1, FHL2, FHOD1, FHOD3, FIBCD1, FIBP, FICD, FIG4, FIGN, FIGNL1, FILIP1,
FILIP1L, FIMP1, FIP1L1, FIRRM, FIS1, FITM2, FIZ1, FJX1, FKBP10, FKBP11, FKBP14, FKBP15, FKBP1A, FKBP2, FKBP3, FKBP4, FKBP5, FKBP7, FKBP8, FKBP9, FKBPL, FKRP, FKSG49, FKSG59, FKTN,
FLACC1, FLAD1, FLCN, FLG, FLI1, FLII, FLNA, FLNB, FLNC, FLOT1, FLOT2, FLRT3, FLT3, FLT3LG, FLVCR1, FLVCR2, FLYWCH1, FLYWCH2, FMC1, FMN1, FMNL1, FMNL2, FMO4, FMO5, FMR1,
FN1, FN3K, FN3KRP, FNBP1L, FNBP4, FNDC3A, FNDC3B, FNDC8, FNIP1, FNIP2, FNTB, FOCAD, FOLR3, FOS, FOSB, FOSL1, FOSL2, FOXA1, FOXA3, FOXB1, FOXC1, FOXC2, FOXD1, FOXD3, FOXF1,
FOXF2, FOXG1, FOXH1, FOXI3, FOXJ1, FOXJ2, FOXJ3, FOXK1, FOXK2, FOXL1, FOXL2, FOXL2NB, FOXM1, FOXN2, FOXN3, FOXN4, FOXO1, FOXO3, FOXO4, FOXO6, FOXP1, FOXP2, FOXP4, FOXQ1, FOXRED1,
FOXRED2, FPGS, FPGT, FPR1, FPR3, FRA10AC1, FRAS1, FRAT1, FRAT2, FREM2, FRG1, FRK, FRMD3, FRMD4A, FRMD4B, FRMD5, FRMD6, FRMD8, FRMPD1, FRMPD2, FRRS1, FRS2, FRS3, FRY, FRYL,
FSAF1, FSCN1, FSCN2, FSCN3, FSD1, FSD1L, FSD2, FSIP1, FST, FSTL3, FSTL4, FTCDNL1, FTH1, FTL, FTO, FTSJ1, FTSJ3, FUBP1, FUBP3, FUCA1, FUCA2, FUNDC1, FUNDC2, FURIN, FUS,
FUT1, FUT4, FUT7, FUT8, FUZ, FXR1, FXR2, FXYD2, FXYD3, FXYD4, FXYD6, FXYD7, FYB1, FYB2, FYCO1, FYN, FYRD1, FYTTD1, FZD1, FZD10, FZD2, FZD3, FZD4, FZD5, FZD6,
FZD7, FZD8, FZD9, FZR1, G0S2, G2E3, G3BP1, G3BP2, G6PC3, G6PD, GAA, GAB1, GAB2, GABARAP, GABARAPL1, GABARAPL2, GABBR2, GABPA, GABPB1, GABPB2, GABRA6, GABRB2, GABRB3, GABRE, GABRQ,
GAD1, GADD45A, GADD45B, GADD45G, GADD45GIP1, GADL1, GAK, GAL3ST2, GAL3ST4, GALC, GALE, GALK2, GALM, GALNS, GALNT1, GALNT10, GALNT11, GALNT12, GALNT15, GALNT16, GALNT18, GALNT3, GALNT4, GALNT7, GALNT8,
GALNTL6, GALP, GALR3, GALT, GAMT, GAN, GANAB, GANC, GAPDH, GAPT, GAPVD1, GAR1, GAREM1, GAREM2, GARIN2, GARIN5A, GARNL3, GARRE1, GARS1, GART, GAS1, GAS2, GAS2L1, GAS2L3, GAS6,
GAS7, GASK1B, GATA2, GATA3, GATA6, GATAD1, GATAD2A, GATAD2B, GATB, GATC, GATD1, GATM, GBA1, GBA2, GBF1, GBP2, GBP3, GBP4, GBP5, GBP6, GBP7, GBX2, GCA, GCAT, GCC2,
GCDH, GCFC2, GCG, GCH1, GCHFR, GCLC, GCLM, GCN1, GCNT2, GCNT3, GCSAML, GCSH, GDA, GDAP1, GDAP2, GDE1, GDF11, GDF15, GDF5, GDF7, GDF9, GDI2, GDPD1, GDPD3, GDPD5,
GDPGP1, GEM, GEMIN2, GEMIN5, GEMIN6, GEMIN7, GEMIN8, GEN1, GET1, GET3, GET4, GFER, GFI1, GFI1B, GFM1, GFM2, GFOD1, GFOD2, GFPT1, GFPT2, GFRA3, GFRAL, GFUS, GGA1, GGA3,
GGACT, GGCT, GGCX, GGH, GGN, GGNBP2, GGPS1, GGT6, GGT7, GH2, GHDC, GHITM, GHR, GHRHR, GID4, GID8, GIGYF1, GIGYF2, GIMAP2, GIN1, GINM1, GINS1, GINS2, GINS3, GINS4,
GIPC1, GIPC2, GIPC3, GIPR, GIT1, GIT2, GJA3, GJA9, GJB3, GJC1, GJC2, GJC3, GK, GK5, GLA, GLB1, GLB1L, GLB1L2, GLB1L3, GLCCI1, GLCE, GLDC, GLE1, GLG1, GLI1,
GLI2, GLI3, GLI4, GLIPR1, GLIPR1L1, GLIPR1L2, GLIPR2, GLIS1, GLIS2, GLIS3, GLMN, GLMP, GLO1, GLOD4, GLP1R, GLRA3, GLRX, GLRX2, GLRX3, GLRX5, GLS, GLT8D1, GLT8D2, GLTP, GLTPD2,
GLUD1, GLUL, GLYATL1, GLYATL2, GLYR1, GM2A, GMCL1, GMDS, GMEB1, GMEB2, GMFB, GMIP, GMNN, GMPPA, GMPPB, GMPR, GMPR2, GMPS, GNA11, GNA12, GNA13, GNA14, GNAI1, GNAI2, GNAI3,
GNAL, GNAO1, GNAQ, GNAS, GNAT2, GNAZ, GNB1, GNB1L, GNB2, GNB5, GNG11, GNG12, GNG2, GNG3, GNG5, GNG8, GNGT2, GNL1, GNL2, GNL3, GNL3L, GNPAT, GNPDA1, GNPDA2, GNPNAT1,
GNPTAB, GNPTG, GNS, GOLGA1, GOLGA2, GOLGA3, GOLGA4, GOLGA5, GOLGA6L2, GOLGA6L7, GOLGA6L9, GOLGA7, GOLGA7B, GOLGA8B, GOLGA8N, GOLGB1, GOLIM4, GOLM1, GOLM2, GOLPH3, GOLPH3L, GOLT1A, GOLT1B, GON4L, GON7,
GOPC, GORAB, GORASP1, GORASP2, GOSR1, GOSR2, GOT1, GOT2, GP6, GPA33, GPAA1, GPALPP1, GPANK1, GPAT3, GPAT4, GPATCH1, GPATCH11, GPATCH2, GPATCH2L, GPATCH3, GPATCH4, GPATCH8, GPBP1, GPBP1L1, GPC1,
GPC2, GPC4, GPCPD1, GPD1, GPD2, GPER1, GPHN, GPI, GPIHBP1, GPKOW, GPLD1, GPM6B, GPN2, GPN3, GPNMB, GPR107, GPR108, GPR137, GPR137B, GPR137C, GPR141, GPR146, GPR149, GPR15, GPR153,
GPR155, GPR158, GPR15LG, GPR160, GPR161, GPR162, GPR171, GPR173, GPR176, GPR180, GPR19, GPR20, GPR21, GPR3, GPR33, GPR35, GPR37, GPR39, GPR4, GPR63, GPR68, GPR78, GPR82, GPR83, GPR84,
GPR87, GPRC5A, GPRC5B, GPRC5C, GPRIN1, GPRIN2, GPS2, GPSM1, GPSM2, GPSM3, GPT, GPT2, GPX1, GPX3, GPX4, GPX5, GPX8, GRAMD1A, GRAMD1B, GRAMD1C, GRAMD2A, GRAMD4, GRAP2, GRB10, GRB14,
GRB2, GRB7, GREB1L, GRHL1, GRHL2, GRHL3, GRHPR, GRID1, GRID2IP, GRIFIN, GRIK4, GRIN2A, GRIN2B, GRIN2C, GRIN2D, GRIN3B, GRINA, GRIP1, GRIP2, GRIPAP1, GRK2, GRK3, GRK4, GRK5, GRK6,
GRM4, GRM8, GRN, GRPEL1, GRPEL2, GRPR, GRSF1, GRWD1, GRXCR2, GSAP, GSC, GSDMA, GSDMD, GSE1, GSK3A, GSK3B, GSKIP, GSN, GSPT1, GSR, GSS, GSTA4, GSTCD, GSTM2, GSTM4,
GSTO1, GSTO2, GSTP1, GSTZ1, GSX1, GTF2A1, GTF2A2, GTF2B, GTF2E1, GTF2E2, GTF2F2, GTF2H1, GTF2H3, GTF2H4, GTF2H5, GTF2I, GTF2IRD1, GTF3A, GTF3C1, GTF3C2, GTF3C3, GTF3C4, GTF3C5, GTF3C6, GTPBP1,
GTPBP10, GTPBP2, GTPBP3, GTPBP4, GTPBP6, GTPBP8, GTSE1, GTSF1, GTSF1L, GUCA2A, GUCD1, GUCY1A2, GUCY1B1, GUF1, GUK1, GULP1, GUSB, GVQW1, GVQW3, GXYLT1, GXYLT2, GYG1, GYPE, GYS1, GYS2,
GZF1, GZMA, GZMK, GZMM, H1-0, H1-10, H1-2, H1-3, H1-4, H1-5, H2AC11, H2AC12, H2AC14, H2AC20, H2AC21, H2AC25, H2AC4, H2AC6, H2AC7, H2AJ, H2AX, H2AZ1, H2AZ2, H2BC11, H2BC12,
H2BC13, H2BC14, H2BC15, H2BC17, H2BC21, H2BC26, H2BC3, H2BC4, H2BC5, H2BC9, H3-3A, H3C1, H4C1, H6PD, HAAO, HABP2, HABP4, HACD1, HACD2, HACD3, HACE1, HACL1, HACL2, HADH, HADHA,
HADHB, HAGH, HAGHL, HAL, HAND1, HAND2, HAP1, HAPLN1, HAPLN3, HAPSTR1, HARBI1, HARS2, HAS1, HAS2, HAS3, HASPIN, HAT1, HAUS1, HAUS2, HAUS3, HAUS4, HAUS5, HAUS6, HAUS8, HAVCR2,
HAX1, HBD, HBEGF, HBP1, HBS1L, HCAR1, HCAR2, HCFC1, HCFC1R1, HCFC2, HCN2, HCN3, HCST, HDAC1, HDAC10, HDAC2, HDAC3, HDAC4, HDAC5, HDAC6, HDAC8, HDAC9, HDDC2, HDDC3, HDGF,
HDGFL2, HDHD2, HDHD3, HDHD5, HDIP1, HDLBP, HEATR1, HEATR5A, HEATR5B, HEATR6, HEBP1, HEBP2, HECA, HECTD1, HECTD3, HECTD4, HECW1, HECW2, HEG1, HELB, HELLS, HELQ, HELZ, HELZ2, HEMGN,
HEMK1, HEMK2, HENMT1, HEPH, HERC1, HERC3, HERC4, HERC5, HERC6, HERPUD1, HERPUD2, HES1, HES2, HES3, HES4, HES5, HES6, HES7, HESX1, HEXA, HEXB, HEXD, HEXIM1, HEXIM2, HEY1,
HEY2, HEYL, HFM1, HGD, HGH1, HGS, HGSNAT, HHEX, HHIP, HHLA2, HIBADH, HIBCH, HIC1, HID1, HIF1A, HIF1AN, HIGD1A, HIGD1B, HIGD2A, HIGD2B, HIKESHI, HILPDA, HINFP, HINT1, HINT2,
HINT3, HIP1, HIP1R, HIPK1, HIPK2, HIRA, HIRIP3, HIVEP1, HIVEP3, HJURP, HJV, HK2, HK3, HKDC1, HLA-DMA, HLA-DPA1, HLA-DPB1, HLA-DRA, HLA-F, HLCS, HLF, HLTF, HLX, HM13, HMBOX1,
HMBS, HMCES, HMCN1, HMG20A, HMG20B, HMGA1, HMGA2, HMGB1, HMGB2, HMGB3, HMGCL, HMGCR, HMGCS1, HMGN1, HMGN2, HMGN3, HMGN4, HMGN5, HMGXB3, HMGXB4, HMHB1, HMMR, HMOX1, HMOX2, HMSD,
HMX2, HNF1A, HNF4A, HNF4G, HNMT, HNRNPA0, HNRNPA1, HNRNPA2B1, HNRNPA3, HNRNPAB, HNRNPC, HNRNPD, HNRNPDL, HNRNPF, HNRNPH1, HNRNPH2, HNRNPH3, HNRNPK, HNRNPL, HNRNPLL, HNRNPM, HNRNPR, HNRNPU, HNRNPUL1, HNRNPUL2,
HNRNPUL2-BSCL2, HOMER1, HOMER2, HOMER3, HOMEZ, HOOK1, HOOK2, HOOK3, HOXA1, HOXA10, HOXA11, HOXA13, HOXA2, HOXA3, HOXA4, HOXA6, HOXA7, HOXA9, HOXB1, HOXB2, HOXB3, HOXB4, HOXB5, HOXB6, HOXB8,
HOXB9, HOXC10, HOXC12, HOXC13, HOXC4, HOXC5, HOXC6, HOXC8, HOXC9, HOXD10, HOXD12, HOXD3, HOXD8, HP1BP3, HPCAL1, HPCAL4, HPDL, HPF1, HPGD, HPN, HPS1, HPS3, HPS4, HPS5, HPS6,
HPSE, HR, HRAS, HRCT1, HRH1, HRH2, HRK, HROB, HS1BP3, HS2ST1, HS3ST1, HS3ST5, HS6ST1, HS6ST2, HS6ST3, HSBP1, HSBP1L1, HSCB, HSD11B1L, HSD11B2, HSD17B1, HSD17B10, HSD17B11, HSD17B12, HSD17B14,
HSD17B4, HSD17B6, HSD17B8, HSD3B1, HSDL1, HSDL2, HSF1, HSF2, HSF2BP, HSF4, HSP90AA1, HSP90AB1, HSP90B1, HSPA13, HSPA14, HSPA1A, HSPA1B, HSPA4, HSPA4L, HSPA5, HSPA6, HSPA8, HSPA9, HSPB1, HSPB6,
HSPB7, HSPB9, HSPBAP1, HSPBP1, HSPD1, HSPE1, HSPE1-MOB4, HSPG2, HSPH1, HTATIP2, HTATSF1, HTD2, HTR1A, HTR1B, HTR2B, HTR3A, HTR3D, HTR4, HTR5A, HTR6, HTR7, HTRA2, HTRA3, HTRA4, HTT,
HUS1, HUWE1, HVCN1, HYAL2, HYAL3, HYCC1, HYCC2, HYI, HYKK, HYOU1, HYPK, IARS1, IARS2, IBA57, IBTK, ICA1L, ICAM1, ICAM5, ICE1, ICE2, ICMT, ID1, ID2, ID3, IDE,
IDH1, IDH2, IDH3A, IDH3B, IDH3G, IDI1, IDNK, IDO2, IDUA, IER2, IER3, IER3IP1, IER5, IER5L, IFI16, IFI27, IFI27L1, IFI27L2, IFI35, IFI44, IFI6, IFIH1, IFIT1, IFIT3, IFIT5,
IFITM10, IFNA2, IFNAR1, IFNAR2, IFNGR1, IFNGR2, IFRD1, IFRD2, IFT122, IFT140, IFT172, IFT20, IFT22, IFT25, IFT27, IFT38, IFT43, IFT46, IFT52, IFT54, IFT56, IFT57, IFT70A, IFT70B, IFT74,
IFT80, IFT81, IFT88, IFTAP, IGBP1, IGDCC3, IGDCC4, IGF1R, IGF2BP1, IGF2BP2, IGF2BP3, IGF2R, IGFBP3, IGFBP5, IGFBP6, IGFBP7, IGFL1, IGFL2, IGFL4, IGFLR1, IGHMBP2, IGKV1-6, IGKV2-30, IGLV1-36, IGLV1-40,
IGLV1-47, IGLV3-12, IGLV9-49, IGSF21, IGSF23, IGSF3, IGSF8, IGSF9, IGSF9B, IK, IKBIP, IKBKB, IKBKE, IKBKG, IKZF1, IKZF2, IKZF3, IKZF4, IKZF5, IL10, IL10RA, IL10RB, IL12A, IL12B, IL12RB1,
IL12RB2, IL13, IL13RA1, IL15, IL17RA, IL17RB, IL17RC, IL17RD, IL18, IL18RAP, IL19, IL1B, IL1R1, IL1RAP, IL1RAPL1, IL1RN, IL20, IL20RA, IL20RB, IL22RA1, IL23A, IL24, IL27RA, IL31RA, IL34,
IL36G, IL36R, IL36RN, IL37, IL40, IL4I1, IL4R, IL5, IL5RA, IL6R, IL6ST, IL7, IL7R, IL9R, ILDR1, ILDR2, ILF2, ILF3, ILK, ILKAP, ILRUN, IMMP1L, IMMP2L, IMMT, IMP3,
IMP4, IMPA1, IMPA2, IMPACT, IMPDH1, IMPDH2, IMPG1, INA, INAFM1, INAFM2, INAVA, INCA1, INCENP, INF2, ING1, ING2, ING3, ING4, ING5, INHA, INHBA, INHBB, INHBC, INIP, INKA1,
INKA2, INMT, INO80, INO80B, INO80B-WBP1, INO80C, INO80D, INO80E, INPP1, INPP4A, INPP4B, INPP5A, INPP5B, INPP5E, INPP5F, INPP5J, INPP5K, INPPL1, INSC, INSIG1, INSIG2, INSL4, INSM1, INSM2, INSR,
INSRR, INSYN2B, INTS1, INTS10, INTS11, INTS12, INTS13, INTS14, INTS15, INTS2, INTS3, INTS4, INTS5, INTS6L, INTS7, INTS8, INTS9, INTU, INVS, IP6K1, IP6K2, IPCEF1, IPMK, IPO11, IPO13,
IPO4, IPO7, IPO8, IPO9, IPPK, IQANK1, IQCB1, IQCC, IQCE, IQCH, IQCJ-SCHIP1, IQCK, IQCN, IQGAP1, IQGAP2, IQGAP3, IQSEC2, IQUB, IRAG1, IRAG2, IRAK1, IRAK1BP1, IRAK2, IRAK3, IRAK4,
IREB2, IRF1, IRF2, IRF2BP1, IRF2BP2, IRF2BPL, IRF3, IRF6, IRF7, IRF8, IRF9, IRGQ, IRS1, IRS2, IRX3, IRX4, IRX5, ISCA2, ISCU, ISG15, ISG20, ISG20L2, ISL1, ISL2, ISLR2,
ISM1, ISM2, ISOC1, IST1, ISY1, ISYNA1, ITCH, ITFG1, ITFG2, ITGA2, ITGA2B, ITGA3, ITGA6, ITGA7, ITGA9, ITGAE, ITGAL, ITGAM, ITGAV, ITGAX, ITGB1, ITGB1BP1, ITGB3, ITGB3BP, ITGB4,
ITGB5, ITGB6, ITGB8, ITGBL1, ITIH4, ITK, ITLN2, ITM2C, ITPK1, ITPKA, ITPKB, ITPKC, ITPR1, ITPR2, ITPR3, ITPRID1, ITPRID2, ITPRIP, ITPRIPL1, ITPRIPL2, ITSN1, ITSN2, IVD, IVL, IVNS1ABP,
IWS1, IZUMO4, JADE1, JADE2, JADE3, JAG1, JAG2, JAGN1, JAK1, JAK2, JAKMIP2, JAM3, JAML, JARID2, JDP2, JHY, JKAMP, JMJD1C, JMJD4, JMJD6, JMJD7, JMJD8, JMY, JOSD1, JOSD2,
JPH1, JPT1, JPT2, JRK, JRKL, JSRP1, JTB, JUN, JUNB, JUND, JUP, KAAG1, KANK1, KANK2, KANK3, KANK4, KANSL1, KANSL1L, KANSL2, KANSL3, KANTR, KARS1, KAT14, KAT2A, KAT2B,
KAT5, KAT6A, KAT6B, KAT7, KAT8, KATNA1, KATNAL1, KATNAL2, KATNB1, KATNBL1, KATNIP, KAZALD1, KBTBD11, KBTBD2, KBTBD3, KBTBD4, KBTBD6, KBTBD7, KBTBD8, KCMF1, KCNA6, KCNA7, KCNAB1, KCNAB2, KCNAB3,
KCNB1, KCNC3, KCNC4, KCND1, KCND2, KCNE1, KCNE2, KCNG1, KCNG3, KCNH1, KCNH2, KCNH3, KCNH5, KCNH6, KCNH7, KCNH8, KCNIP2, KCNIP4, KCNJ11, KCNJ12, KCNJ13, KCNJ2, KCNJ4, KCNJ5, KCNJ5-AS1,
KCNJ6, KCNJ8, KCNK1, KCNK13, KCNK17, KCNK2, KCNK5, KCNMB2, KCNMB3, KCNMB4, KCNN1, KCNN2, KCNN4, KCNQ2, KCNQ4, KCNQ5, KCNV1, KCTD1, KCTD10, KCTD11, KCTD12, KCTD13, KCTD14, KCTD15, KCTD16,
KCTD17, KCTD2, KCTD20, KCTD21, KCTD3, KCTD5, KCTD6, KCTD7, KCTD8, KCTD9, KDELR1, KDELR2, KDELR3, KDF1, KDM1A, KDM1B, KDM2A, KDM2B, KDM3A, KDM3B, KDM4A, KDM4B, KDM4C, KDM4D, KDM4E,
KDM4F, KDM5A, KDM5B, KDM5C, KDM6A, KDM6B, KDM7A, KDM8, KDSR, KEAP1, KEL, KGD4, KHDC1, KHDC4, KHDRBS1, KHDRBS3, KHK, KHSRP, KIAA0040, KIAA0232, KIAA0319, KIAA0319L, KIAA0408, KIAA0513, KIAA0586,
KIAA0753, KIAA0825, KIAA0930, KIAA1143, KIAA1191, KIAA1217, KIAA1328, KIAA1549, KIAA1586, KIAA1671, KIAA1755, KIAA1958, KIAA2012, KIAA2013, KICS2, KIDINS220, KIF11, KIF13A, KIF13B, KIF14, KIF15, KIF16B, KIF17, KIF18A, KIF18B,
KIF1A, KIF1B, KIF1C, KIF20A, KIF20B, KIF21A, KIF21B, KIF22, KIF23, KIF24, KIF26A, KIF26B, KIF27, KIF2A, KIF2C, KIF3B, KIF3C, KIF4A, KIF5A, KIF5B, KIF9, KIFAP3, KIFBP, KIFC1, KIFC2,
KIFC3, KIN, KIRREL1, KISS1R, KITLG, KIZ, KLC1, KLC2, KLC4, KLF10, KLF13, KLF14, KLF15, KLF16, KLF2, KLF3, KLF4, KLF5, KLF6, KLF7, KLHDC1, KLHDC10, KLHDC2, KLHDC3, KLHDC4,
KLHDC7B, KLHDC8B, KLHDC9, KLHL10, KLHL11, KLHL12, KLHL13, KLHL17, KLHL18, KLHL2, KLHL20, KLHL21, KLHL22, KLHL23, KLHL24, KLHL25, KLHL26, KLHL27, KLHL28, KLHL29, KLHL3, KLHL32, KLHL35, KLHL36, KLHL4,
KLHL41, KLHL42, KLHL5, KLHL7, KLHL8, KLHL9, KLK6, KLK7, KLK8, KLLN, KLRC2, KLRC4, KLRC4-KLRK1, KLRF1, KLRG1, KLRK1, KMO, KMT2A, KMT2B, KMT2C, KMT2D, KMT2E, KMT5A, KMT5B, KMT5C,
KNL1, KNOP1, KNSTRN, KNTC1, KPNA1, KPNA2, KPNA3, KPNA4, KPNA5, KPNA6, KPNB1, KPTN, KRABD2, KRABD3, KRABD5, KRAS, KRCC1, KREMEN1, KREMEN2, KRI1, KRIT1, KRR1, KRT1, KRT10-AS1, KRT15,
KRT19, KRT222, KRT23, KRT31, KRT36, KRT5, KRT7, KRT72, KRT75, KRT8, KRT80, KRT84, KRT86, KRTAP10-9, KRTAP13-3, KRTAP13-4, KRTAP2-1, KRTAP2-3, KRTAP2-4, KRTAP21-3, KRTAP3-1, KRTAP3-2, KRTAP4-1, KRTAP4-16, KRTAP4-7,
KRTAP4-9, KRTCAP2, KRTCAP3, KRTDAP, KSR1, KSR2, KTI12, KTN1, KXD1, KY, KYAT1, KYAT3, KYNU, L1CAM, L2HGDH, L3HYPDH, L3MBTL1, L3MBTL2, LACTB, LACTB2, LAD1, LAG3, LAGE3, LAIR1, LAMA2,
LAMA3, LAMA5, LAMB1, LAMB2, LAMB3, LAMC1, LAMC2, LAMC3, LAMP1, LAMP2, LAMP3, LAMTOR1, LAMTOR2, LAMTOR3, LAMTOR4, LAMTOR5, LANCL1, LANCL2, LANCL3, LAP3, LAPTM4A, LAPTM4B, LARGE1, LARGE2, LARP1,
LARP1B, LARP4, LARP4B, LARP6, LARP7, LARS1, LARS2, LAS1L, LASP1, LATS1, LATS2, LAX1, LAYN, LBH, LBHD1, LBR, LBX2, LCA5, LCA5L, LCE2C, LCLAT1, LCMT1, LCMT2, LCN12, LCN8,
LCOR, LCORL, LCP1, LCT, LCTL, LDAF1, LDAH, LDB1, LDB3, LDHA, LDHB, LDHD, LDLR, LDLRAD3, LDLRAD4, LDLRAP1, LEAP2, LECT2, LEF1, LEFTY1, LEKR1, LELP1, LEMD1, LEMD2, LEMD3,
LENG1, LENG8, LEO1, LEPR, LEPROTL1, LETM1, LETM2, LETMD1, LFNG, LGALS1, LGALS16, LGALS3, LGALS3BP, LGALS8, LGI3, LGI4, LGMN, LGR4, LGR5, LGR6, LHB, LHFPL4, LHPP, LHX1, LHX2,
LHX3, LHX4, LHX6, LHX9, LIAS, LIAT1, LIF, LIFR, LIG1, LIG3, LIG4, LIMA1, LIMCH1, LIME1, LIMK1, LIMK2, LIMS1, LIMS2, LIN28A, LIN28B, LIN37, LIN52, LIN54, LIN7A, LIN7B,
LIN7C, LIN9, LINC03040, LINGO4, LINS1, LIPA, LIPH, LIPN, LIPT1, LIPT2, LIX1, LIX1L, LLGL1, LLGL2, LLPH, LMAN1, LMAN1L, LMAN2, LMAN2L, LMBR1, LMBR1L, LMBRD1, LMBRD2, LMCD1, LMF1,
LMF2, LMLN, LMNA, LMNB1, LMNB2, LMNTD2, LMO2, LMO4, LMO7, LMOD1, LMTK2, LMTK3, LMX1B, LNP1, LNPEP, LNPK, LNX1, LNX2, LOC100505841, LOC102723971, LOC112694756, LOC400499, LOC402624, LOC441493, LOC645967,
LOC730098, LONP1, LONP2, LONRF1, LONRF3, LOX, LOXHD1, LOXL2, LOXL3, LOXL4, LPAR1, LPAR2, LPAR3, LPAR6, LPCAT1, LPCAT2, LPCAT3, LPCAT4, LPGAT1, LPIN1, LPIN2, LPIN3, LPP, LPXN, LRAT,
LRATD2, LRBA, LRCH1, LRCH3, LRCH4, LRFN1, LRFN2, LRFN3, LRFN4, LRFN5, LRIF1, LRIG1, LRIG2, LRIG3, LRMDA, LRP1, LRP10, LRP11, LRP12, LRP1B, LRP2, LRP2BP, LRP3, LRP4, LRP5,
LRP5L, LRP6, LRP8, LRPAP1, LRPPRC, LRR1, LRRC1, LRRC10B, LRRC14, LRRC14B, LRRC15, LRRC17, LRRC19, LRRC2, LRRC20, LRRC23, LRRC24, LRRC26, LRRC27, LRRC28, LRRC31, LRRC37A3, LRRC37B, LRRC40, LRRC41,
LRRC42, LRRC45, LRRC46, LRRC47, LRRC49, LRRC4C, LRRC52, LRRC56, LRRC57, LRRC58, LRRC59, LRRC61, LRRC63, LRRC71, LRRC73, LRRC74A, LRRC74B, LRRC75A, LRRC75B, LRRC8A, LRRC8B, LRRC8C, LRRC8D, LRRC8E, LRRC9,
LRRCC1, LRRFIP1, LRRFIP2, LRRIQ1, LRRIQ3, LRRK1, LRRK2, LRRN1, LRRN2, LRRN3, LRRN4, LRRTM3, LRSAM1, LRTM1, LRTOMT, LRWD1, LSG1, LSM1, LSM10, LSM11, LSM14A, LSM14B, LSM2, LSM3, LSM4,
LSM5, LSM6, LSM7, LSM8, LSR, LSS, LST1, LTA4H, LTAP1, LTB, LTB4R, LTB4R2, LTBP1, LTBP2, LTBP3, LTBP4, LTBR, LTF, LTK, LTN1, LTO1, LTV1, LUC7L, LUC7L2, LUC7L3,
LURAP1L, LUZP1, LVRN, LXN, LY6E, LY6G6D, LY6G6E, LY6K, LY75, LY86, LY96, LYAR, LYL1, LYN, LYNX1, LYPD1, LYPD3, LYPD5, LYPD6B, LYPLA1, LYPLA2, LYPLAL1, LYRM1, LYRM2, LYRM4,
LYRM7, LYRM9, LYSET, LYSMD1, LYSMD2, LYSMD3, LYST, LYZ, LZIC, LZTFL1, LZTR1, LZTS1, LZTS2, LZTS3, M1AP, M6PR, MAB21L1, MAB21L3, MAB21L4, MACC1, MACF1, MACIR, MACO1, MACROD1, MACROD2,
MACROH2A1, MACROH2A2, MAD1L1, MAD2L1, MAD2L1BP, MAD2L2, MADCAM1, MADD, MAEA, MAEL, MAF, MAF1, MAFA, MAFB, MAFG, MAG, MAGEB2, MAGED1, MAGED2, MAGEF1, MAGEH1, MAGI1, MAGI2, MAGI3, MAGIX,
MAGOH, MAGOHB, MAGT1, MAIP1, MAK, MAK16, MAL2, MALL, MALRD1, MALT1, MAMDC4, MAML1, MAML2, MAML3, MAMSTR, MAN1A1, MAN1A2, MAN1B1, MAN1C1, MAN2A1, MAN2A2, MAN2B2, MAN2C1, MANBA, MANBAL,
MANEA, MANEAL, MANF, MANSC4, MAOA, MAOB, MAP1A, MAP1B, MAP1LC3A, MAP1LC3B, MAP1LC3B2, MAP1S, MAP2, MAP2K1, MAP2K2, MAP2K3, MAP2K4, MAP2K5, MAP2K6, MAP2K7, MAP3K1, MAP3K10, MAP3K11, MAP3K12, MAP3K13,
MAP3K14, MAP3K15, MAP3K21, MAP3K3, MAP3K4, MAP3K5, MAP3K6, MAP3K7, MAP3K7CL, MAP3K8, MAP3K9, MAP4, MAP4K1, MAP4K2, MAP4K3, MAP4K4, MAP4K5, MAP6D1, MAP7, MAP7D1, MAP7D3, MAP9, MAPDA, MAPK1, MAPK10,
MAPK11, MAPK12, MAPK13, MAPK14, MAPK15, MAPK1IP1L, MAPK3, MAPK4, MAPK6, MAPK7, MAPK8, MAPK8IP1, MAPK8IP2, MAPK8IP3, MAPK9, MAPKAP1, MAPKAPK3, MAPKAPK5, MAPKBP1, MAPRE1, MAPRE2, MAPRE3, MAPT, MARCHF2, MARCHF3,
MARCHF5, MARCHF6, MARCHF7, MARCHF8, MARCKS, MARCKSL1, MARF1, MARK1, MARK2, MARK3, MARK4, MARS1, MARS2, MARVELD1, MARVELD2, MARVELD3, MASP2, MAST1, MAST2, MAST3, MAST4, MASTL, MAT1A, MAT2A, MAT2B,
MATCAP1, MATCAP2, MATN1, MATR3, MAU2, MAVS, MAX, MAZ, MB, MB21D2, MBD1, MBD2, MBD3, MBD3L1, MBD4, MBD5, MBD6, MBIP, MBLAC1, MBLAC2, MBNL1, MBNL2, MBNL3, MBOAT1, MBOAT2,
MBOAT4, MBOAT7, MBP, MBTD1, MBTPS1, MBTPS2, MC1R, MC5R, MCAT, MCC, MCCC1, MCCC2, MCEE, MCEMP1, MCF2L, MCF2L2, MCFD2, MCIDAS, MCL1, MCM10, MCM2, MCM3, MCM3AP, MCM4, MCM5,
MCM6, MCM7, MCM8, MCM9, MCMBP, MCOLN1, MCOLN2, MCOLN3, MCPH1, MCRIP1, MCRIP2, MCRS1, MCTP1, MCTP2, MCTS1, MCUB, MCUR1, MDC1, MDFI, MDFIC, MDGA1, MDH1, MDH1B, MDH2, MDK,
MDM2, MDM4, MDN1, MDP1, MDS2, ME1, ME2, ME3, MEAF6, MECOM, MECP2, MECR, MED1, MED10, MED11, MED12, MED12L, MED13, MED13L, MED14, MED15, MED16, MED17, MED18, MED19,
MED20, MED21, MED22, MED23, MED24, MED25, MED27, MED28, MED29, MED30, MED31, MED4, MED6, MED8, MED9, MEDAG, MEF2A, MEF2B, MEF2C, MEF2D, MEFV, MEGF11, MEGF8, MEGF9, MEI1,
MEIG1, MEIOB, MEIS1, MEIS2, MEIS3, MELK, MELTF, MEMO1, MEOX1, MEP1B, MEPCE, MERTK, MESD, MESP1, MESP2, MEST, MET, METAP1, METAP1D, METAP2, METRN, METRNL, METTL1, METTL13, METTL14,
METTL15, METTL16, METTL17, METTL18, METTL21A, METTL22, METTL23, METTL25, METTL25B, METTL26, METTL27, METTL2A, METTL2B, METTL3, METTL4, METTL5, METTL6, METTL8, METTL9, MEX3A, MEX3B, MEX3C, MEX3D, MFAP1, MFAP2,
MFAP3, MFAP3L, MFAP4, MFAP5, MFF, MFGE8, MFHAS1, MFN1, MFN2, MFNG, MFSD1, MFSD11, MFSD12, MFSD2A, MFSD6, MFSD8, MGA, MGARP, MGAT1, MGAT2, MGAT4A, MGAT4B, MGAT5, MGAT5B, MGLL,
MGME1, MGP, MGRN1, MGST1, MGST2, MGST3, MIA, MIA-RAB4B, MIA2, MIA3, MIB1, MIB2, MICAL2, MICAL3, MICALL1, MICALL2, MICB, MICOS10, MICOS10-NBL1, MICOS13, MICU1, MICU2, MID1, MID1IP1, MID2,
MIDEAS, MIDN, MIEF2, MIEN1, MIER1, MIER2, MIF4GD, MIGA1, MIGA2, MIIP, MILR1, MIMS1, MINDY1, MINDY2, MINDY3, MINDY4, MINK1, MINPP1, MIOS, MIOX, MIP, MIPEP, MIPOL1, MIR1915HG, MIS12,
MIS18A, MIS18BP1, MISFA, MISO1, MISP, MISP3, MITD1, MITF, MIX23, MIXL1, MKI67, MKKS, MKLN1, MKNK1, MKNK2, MKRN1, MKRN2, MKRN2OS, MKRN3, MKS1, MKX, MLANA, MLEC, MLF1, MLF2,
MLH1, MLH3, MLIP, MLKL, MLLT1, MLLT10, MLLT11, MLLT3, MLLT6, MLST8, MLX, MLXIP, MLYCD, MMACHC, MMADHC, MMD, MME, MMP1, MMP10, MMP11, MMP15, MMP16, MMP17, MMP19, MMP24OS,
MMP26, MMP7, MMRN2, MMS19, MMS22L, MMUT, MN1, MNAT1, MND1, MNDA, MNMIP1, MNS1, MNT, MNX1, MOAP1, MOB1A, MOB1B, MOB2, MOB3A, MOB3B, MOB3C, MOB4, MOBP, MOCOS, MOCS1,
MOCS3, MOGS, MOK, MON1B, MON2, MORC2, MORC3, MORC4, MORF4L1, MORF4L2, MORN1, MORN2, MORN3, MORN4, MORN5, MOSMO, MOSPD1, MOSPD2, MOSPD3, MOV10, MOV10L1, MOXD1, MPC1, MPC2, MPDU1,
MPDZ, MPG, MPHOSPH10, MPHOSPH6, MPHOSPH8, MPHOSPH9, MPI, MPIG6B, MPL, MPLKIP, MPND, MPO, MPP1, MPP3, MPP4, MPPE1, MPPED1, MPRIP, MPST, MPV17L2, MPZL2, MPZL3, MR1, MRAS, MRC2,
MRE11, MRFAP1, MRFAP1L1, MRGBP, MRGPRX2, MRGPRX4, MRM1, MRM3, MRO, MROH1, MROH2A, MROH2B, MROH5, MROH6, MROH7, MROH8, MRPL1, MRPL10, MRPL11, MRPL12, MRPL13, MRPL14, MRPL15, MRPL16, MRPL17,
MRPL18, MRPL19, MRPL2, MRPL20, MRPL21, MRPL22, MRPL24, MRPL27, MRPL28, MRPL3, MRPL30, MRPL32, MRPL33, MRPL34, MRPL35, MRPL36, MRPL37, MRPL38, MRPL39, MRPL40, MRPL41, MRPL42, MRPL43, MRPL44, MRPL46

Transcription factor: TCF7L2 (transcription factor 7 like 2)
